Set: odc1
Organism: Homo sapiens
Source: Harmonizome dataset GeneRIF Biological Term Annotations
Set type: biological term
Association: gene-biological term associations from literature-supported statements describing functions of genes
Measurement: association by literature curation
ornithine decarboxylase 1. This gene encodes the rate-limiting enzyme of the polyamine biosynthesis pathway which catalyzes ornithine to putrescine. The activity level for the enzyme varies in response to growth-promoting stimuli and exhibits a high turnover rate in comparison to other mammalian proteins. Originally localized to both chromosomes 2 and 7, the gene encoding this enzyme has been determined to be located on 2p25, with a pseudogene located on 7q31-qter. Multiple alternatively spliced transcript variants encoding distinct isoforms have been identified. [provided by RefSeq, Dec 2013] (NCBI Entrez Gene Database, 4953)

Genes (6):
BTF3, GRIN2B, HINT1, MYCN, NDRG1, ODC1
